Organism: Arabidopsis thaliana
Source: Gene Ontology annotations
Aspect: cellular component
Evidence codes: IBA biological aspect of ancestor; IEA electronic annotation

Genes annotated directly (5):
- AT1G51160 (SNARE-like superfamily protein): part of, IEA
- AT3G05000: part of, IBA
- AT5G02280 (SNARE-like superfamily protein): part of, IEA; IBA
- AT5G54750: part of, IEA
- AT5G58030: part of, IEA

Further genes annotated to more specific terms (7):
- AT2G47960 (trafficking protein particle complex subunit-like protein)
- AT1G80500 (SNARE-like superfamily protein)
- TRS120 (TRS120)
- CLUB (CLUB)
- AT2G20930 (SNARE-like superfamily protein)
- AT3G17900 (heat-inducible transcription repressor)
- AT5G16280 (Tetratricopeptide repeat (TPR)-like superfamily protein)

GO term: TRAPP complex
A large complex that acts as a tethering factor involved in transporting vesicles from the ER through the Golgi to the plasma membrane. A TRAPP (transport protein particle) complex has a core set of proteins which are joined by specific subunits depending on the cellular component where a given TRAPP complex is active.
Identifier: GO:0030008
Synonyms: transport protein particle; transport protein particle complex
Parent terms: is a vesicle tethering complex; is a intracellular protein-containing complex
Child terms with annotated genes: TRAPPI protein complex (1); TRAPPII protein complex (8); TRAPPIII protein complex (4)
